Disease: autosomal recessive limb-girdle muscular dystrophy type 2O
Species: Rattus norvegicus
Database: Rat Genome Database disease ontology annotations
Description: An autosomal recessive limb-girdle muscular dystrophy that has material basis in homozygous mutation in the gene encoding protein O-mannose beta-1,2-N-acetylglucosaminyltransferase (POMGNT1) on chromosome 1p34.
Identifier: DOID:0110292
Synonyms: autosomal recessive limb-girdle muscular dystrophy 15; LGMD2O; LGMDR15; MDDGC3; muscular dystrophy-dystroglycanopathy (limb-girdle) type C3; muscular dystrophy-dystroglycanopathy limb-girdle POMGNT1-related
Parent terms: is a autosomal recessive limb-girdle muscular dystrophy
Evidence codes: ISO sequence orthology

Genes annotated directly (2):
- Pomgnt1 (protein O-linked mannose N-acetylglucosaminyltransferase 1 (beta 1,2-)): ISO from OMIM; ISO from ClinVar PMID:12849864
- Tspan1 (tetraspanin 1): ISO from ClinVar PMID:16199547; ISO from ClinVar PMID:25741868
